FORMONONETIN
Homo sapiens, Probes & Drugs

Targets (21):
- SMN1 (survival of motor neuron 1, telomeric): biochemical pActivity 4.95
- CYP1B1 (cytochrome P450 family 1 subfamily B member 1): biochemical pActivity 5.43
- BCL2 (BCL2 apoptosis regulator): biochemical pActivity 8.0
- SLC5A2 (solute carrier family 5 member 2): inhibitor
- MAOA (monoamine oxidase A): biochemical pActivity 4.67; cellular pActivity 4.51
- CYP3A4 (cytochrome P450 family 3 subfamily A member 4): biochemical pActivity 4.8
- CYP2C19 (cytochrome P450 family 2 subfamily C member 19): biochemical pActivity 5.1
- HPGD (15-hydroxyprostaglandin dehydrogenase): biochemical pActivity 4.53
- HDAC6 (histone deacetylase 6): biochemical pActivity 6.38
- SRTA: biochemical pActivity 4.13
- MEN1 (menin 1): biochemical pActivity 4.4
- MAPT (microtubule associated protein tau): biochemical pActivity 5.3
- CYP2D6 (cytochrome P450 family 2 subfamily D member 6 (gene/pseudogene)): biochemical pActivity 5.0
- IL2 (interleukin 2): biochemical pActivity 5.26
- KMT2A (lysine methyltransferase 2A): biochemical pActivity 4.4
- MAOB (monoamine oxidase B): biochemical pActivity 4.96; cellular pActivity 4.59
- KDM4E (lysine demethylase 4E): biochemical pActivity 4.53
- ALDH1A1 (aldehyde dehydrogenase 1 family member A1): biochemical pActivity 4.4
- LEF: biochemical pActivity 4.9
- TP53 (tumor protein p53): biochemical pActivity 5.4
- HSD17B10 (hydroxysteroid 17-beta dehydrogenase 10): biochemical pActivity 4.45
